CRTC1 (CREB regulated transcription coactivator 1)
Homo sapiens, TFLink, small- and large-scale evidence

Targets (1):
- PPARGC1A (PPARG coactivator 1 alpha)
